Organism: Gallus gallus
Source: Gene Ontology annotations
Aspect: biological process
Evidence codes: IEA electronic annotation

Genes annotated directly (1):
- AKAP12 (A-kinase anchoring protein 12): involved in, IEA

Further genes annotated to more specific terms (3):
DGKQ, EGFR, HSPB1

GO term: regulation of protein kinase C signaling
Any process that modulates the frequency, rate, or extent of a series of reactions, mediated by the intracellular serine/threonine kinase protein kinase C, which occurs as a result of a single trigger reaction or compound.
Identifier: GO:0090036
Parent terms: is a regulation of intracellular signal transduction
Regulates: regulates protein kinase C signaling
Child terms with annotated genes: positive regulation of protein kinase C signaling (2); negative regulation of protein kinase C signaling (1)
